Set: NCIH1792
Species: Homo sapiens
Database: Harmonizome dataset Achilles Cell Line Gene Essentiality Profiles
Description: disease: adenocarcinoma (lung primary) (Cell Line Ontology, CLO_0008019)
Set type: cell line
Association: gene-cell line associations by sensitivity of cell line to gene knockdown
Measurement: relative cell proliferation

Increased fitness (163):
ACLY, BATF2, PARP6, UHRF2, NDUFA9, PEX1, TRIM6, YWHAB, HOXA9, OR4D11, ENTPD2, TMED6, SYT15, PLOD2, ZNF490, STEAP3, AKR1B1, DHX29, NECAB2, COL4A2, RNF149, SCO2, ACOT2, GRINA, PDE4DIP,
PIK3R6, IFI30, OR6B3, NQO2, RPS29, TYROBP, GALNTL5, ASH2L, CTSH, DIO2, SUCLG2, DLL3, WDR54, KRT18, LTBR, NR6A1, TSC22D4, SULT1A1, GEN1, LOC100653162, GCKR, RNF183, ADRM1, HARS2, NANP,
OR2AK2, ARHGEF19, ADAMTS18, HPD, TNFSF15, ABCD2, INSRR, EMD, GLP2R, GAL3ST4, OTUB2, PLXNB2, KRT73, SLC25A33, AQP3, KRR1, LY75, HOMER2, MERTK, GPR35, ATP6V0E2, ZWILCH, OC90, CYP2W1, USP17L3,
ARID1B, HLA-C, H1-9P, CYBRD1, PHPT1, SLC25A27, RNF113A, SBNO1, OR10A5, CRNN, RYR2, SLC37A2, FLG2, IL3RA, CAPN12, SLC39A1, TAMALIN, ACTL8, PSMC1, PIK3R5, KLK8, PDGFRA, PLAG1, TMPRSS5, PLEKHG3,
PHACTR3, ANK2, PIR, SLC16A1, ENPP2, IL36A, HECW2, OR51V1, RSPRY1, ATP5F1C, KLRC2, USP17L1, FAM3C, RBP2, RIOK1, ZFYVE9, PFN1, HTRA4, POLB, KHDRBS1, SLC39A13, HCRTR2, RASD2, CYP2C9, DUS3L,
SULT4A1, PECAM1, COX8A, RAB20, NR2E1, KCTD10, PEDS1, SRBD1, IFNA13, ACOT4, KNDC1, KCNG4, SERTAD3, CPAP, GRK7, SLC26A1, H3-5, COPZ1, LAMA3, SLITRK5, LGR6, NME3, DPRX, TRAF4, GMDS,
CSF3R, CYP11B2, SRD5A1, HOXA10, FOXD2, POMC, OR10A2, RDH5, POM121, ZNF800, BRI3, DUXA, IFT20

Decreased fitness (158):
SPCS2, SEMA3A, UBXN8, UBL4A, NT5C1B-RDH14, ATF6, GMPS, ATP6V1G2, SCGB1A1, SYT4, PCDHGC3, RHOV, PSMD9, USP6, SNX2, SYNPR, CCL14, NCAN, FMNL1, NDUFB10, RNF34, ARSJ, EVPL, SLA2, ZNF222,
PTPRM, CXCL1, ADGRD1, WWOX, IGSF8, NME7, CDS1, PRKD1, CASP5, GTF3A, BRSK2, FOXH1, INTS12, THNSL1, PTGR2, ACSL4, GABPB1, ATP1A4, MYNN, RHBDD3, E4F1, DGKG, SNAPC3, PHKG2, GK2,
SLC16A7, FBXL19, ZNF702P, FGFR3, AGPAT2, HS6ST3, LRSAM1, ZNF587, UNC5C, MARK3, SLC33A1, ZNF398, NEK5, CELF3, TLE1, MSL2, HOMEZ, RNF144A, PCDHGA2, CHID1, CEACAM6, PPT1, ZNF701, SLC4A1, CPQ,
POP1, SDR9C7, TULP3, TAS2R9, TGFBR1, PEX3, ZNF146, CBX2, CD81, GPA33, NFE2L2, UBAP1, ARHGAP1, SLC6A18, INPP5A, TAS2R42, SOX30, NDST1, PRPF38A, RBPJ, PPP2R2A, FCGR1A, NOTCH2, CAMK2G, RAX,
POMGNT1, AP1G1, UBE2R2, TENT4A, CD3G, CIITA, PPP1R9A, NR3C1, PSMD14, IL25, ZP2, BRMS1, SLC18B1, GRAP2, L3MBTL2, CHD1, PPM1M, FNDC3B, PPP2R2D, ZNF468, PTPRCAP, INTS6, PFN4, STAT6, ARF5,
MBL2, CLCA3P, LALBA, ADCK5, OTX2, OAZ1, CSNK1E, ADAMTS6, GNA13, ZNF333, SAG, EIF4G1, SERPINA4, IDI1, TNS3, TBX5, IFI16, AK2, CNGB1, STRADA, CREG1, GPR83, CD58, CLK2, CALCR,
RNF141, IFNA7, IKZF2, IFNA2, RGN, EBAG9, CRYBB1, TIGD6
